Organism: Homo sapiens
Source: miEAA, miRWalk Diseases mature

microRNAs (2):
- hsa-miR-185-5p
- hsa-miR-562

microRNA set: Wilms Tumor
